microRNA: cfa-miR-452
Species: Canis lupus familiaris
Database: miRDB v6.0
Method: targets predicted by MirTarget, scored from 50 to 100; a score above 80 is most likely real

Predicted targets, score 80 to 90 (73):
- A1CF (APOBEC1 complementation factor)
- ABRA (actin binding Rho activating protein)
- ARF4 (ADP ribosylation factor 4)
- ARID5B (AT-rich interaction domain 5B)
- ARMC10 (armadillo repeat containing 10)
- ART5 (ADP-ribosyltransferase 5)
- ARV1 (ARV1 homolog, fatty acid homeostasis modulator)
- ATP6V1D (ATPase H+ transporting V1 subunit D)
- ATRX (ATRX chromatin remodeler)
- BLTP3B (bridge-like lipid transfer protein family member 3B)
- BZW1 (basic leucine zipper and W2 domains 1)
- CBR4 (carbonyl reductase 4)
- CHD2 (chromodomain helicase DNA binding protein 2)
- CNOT6 (CCR4-NOT transcription complex subunit 6)
- CNTN3 (contactin 3)
- COL23A1 (collagen type XXIII alpha 1 chain)
- CSMD3 (CUB and Sushi multiple domains 3)
- DNAL1 (dynein axonemal light chain 1)
- DR1 (down-regulator of transcription 1)
- EBNA1BP2 (EBNA1 binding protein 2)
- ELAVL2 (ELAV like RNA binding protein 2)
- EPRS1 (glutamyl-prolyl-tRNA synthetase 1)
- ERC2 (ELKS/RAB6-interacting/CAST family member 2)
- GJA1 (gap junction protein alpha 1)
- GTF2F2 (general transcription factor IIF subunit 2)
- HDHD3 (haloacid dehalogenase like hydrolase domain containing 3)
- HMGB3 (high mobility group box 3)
- IKBIP (IKBKB interacting protein)
- IMMP2L (inner mitochondrial membrane peptidase subunit 2)
- ITGA2 (integrin subunit alpha 2)
- KCNJ8 (potassium inwardly rectifying channel subfamily J member 8)
- KLHL24 (kelch like family member 24)
- LOC484191 (serine/threonine-protein kinase MRCK alpha-like)
- LOC484343 (sialic acid-binding Ig-like lectin 10)
- LRP1B (LDL receptor related protein 1B)
- MAPRE1 (microtubule associated protein RP/EB family member 1)
- MKRN2 (makorin ring finger protein 2)
- MMGT1 (membrane magnesium transporter 1)
- MRC1 (mannose receptor C-type 1)
- NAP1L5 (nucleosome assembly protein 1 like 5)
- NOVA1 (NOVA alternative splicing regulator 1)
- NPM1 (nucleophosmin 1)
- PACSIN2 (protein kinase C and casein kinase substrate in neurons 2)
- PAQR5 (progestin and adipoQ receptor family member 5)
- PDE4D (phosphodiesterase 4D)
- PDIK1L (PDLIM1 interacting kinase 1 like)
- PHF6 (PHD finger protein 6)
- POU6F1 (POU class 6 homeobox 1)
- PPIL4 (peptidylprolyl isomerase like 4)
- PPP1R10 (protein phosphatase 1 regulatory subunit 10)
- PPP4R3B (protein phosphatase 4 regulatory subunit 3B)
- PROKR2 (prokineticin receptor 2)
- PSD3 (pleckstrin and Sec7 domain containing 3)
- RAB6A (RAB6A, member RAS oncogene family)
- RAD23B (RAD23 homolog B, nucleotide excision repair protein)
- RBBP8 (RB binding protein 8, endonuclease)
- RFK (riboflavin kinase)
- RHOU (ras homolog family member U)
- RNF139 (ring finger protein 139)
- SEMA6A (semaphorin 6A)
- SF3B1 (splicing factor 3b subunit 1)
- SIAH1 (siah E3 ubiquitin protein ligase 1)
- SLC30A1 (solute carrier family 30 member 1)
- SON (SON DNA and RNA binding protein)
- SPSB2 (splA/ryanodine receptor domain and SOCS box containing 2)
- TENT4B (terminal nucleotidyltransferase 4B)
- TMC7 (transmembrane channel like 7)
- TMTC4 (transmembrane O-mannosyltransferase targeting cadherins 4)
- UBA6 (ubiquitin like modifier activating enzyme 6)
- ULK2 (unc-51 like autophagy activating kinase 2)
- YPEL1 (yippee like 1)
- ZEB1 (zinc finger E-box binding homeobox 1)
- ZNF770 (zinc finger protein 770)

Predicted targets, score 90 to 100 (27):
- ADD3 (adducin 3)
- ANK2 (ankyrin 2)
- ASTN1 (astrotactin 1)
- CAMKK2 (calcium/calmodulin dependent protein kinase kinase 2)
- CCNT2 (cyclin T2)
- CNPPD1 (cyclin Pas1/PHO80 domain containing 1)
- DACT1 (dishevelled binding antagonist of beta catenin 1)
- DCLK1 (doublecortin like kinase 1)
- ELAPOR2 (endosome-lysosome associated apoptosis and autophagy regulator family member 2)
- FSD1L (fibronectin type III and SPRY domain containing 1 like)
- GLUD1 (glutamate dehydrogenase 1)
- GPR173 (G protein-coupled receptor 173)
- KCNH5 (potassium voltage-gated channel subfamily H member 5)
- MTMR6 (myotubularin related protein 6)
- NCOA7 (nuclear receptor coactivator 7)
- OSBPL8 (oxysterol binding protein like 8)
- PCMTD1 (protein-L-isoaspartate (D-aspartate) O-methyltransferase domain containing 1)
- PDE10A (phosphodiesterase 10A)
- PPP3CB (protein phosphatase 3 catalytic subunit beta)
- PURA (purine rich element binding protein A)
- RYK (receptor like tyrosine kinase)
- SLC39A9 (solute carrier family 39 member 9)
- SNX18 (sorting nexin 18)
- STX19 (syntaxin 19)
- TMOD2 (tropomodulin 2)
- YWHAE (tyrosine 3-monooxygenase/tryptophan 5-monooxygenase activation protein epsilon)
- ZNF644 (zinc finger protein 644)

Transcript models since retired from RefSeq, score 80 or more (167):
XM_003432014, XM_003639531, XM_003640017, XM_003640194, XM_005615565, XM_005615566, XM_005615618, XM_005617094, XM_005617273, XM_005617274, XM_005617275, XM_005618049, XM_005618050, XM_005618051, XM_005618052, XM_005618053, XM_005618057, XM_005618058, XM_005618875, XM_005621501, XM_005621942, XM_005621945, XM_005621948, XM_005622070, XM_005622489,
XM_005625443, XM_005626115, XM_005626285, XM_005626679, XM_005626681, XM_005626685, XM_005626687, XM_005627095, XM_005627789, XM_005628297, XM_005628787, XM_005629168, XM_005629169, XM_005629173, XM_005629184, XM_005629185, XM_005629186, XM_005629187, XM_005629188, XM_005629189, XM_005629190, XM_005629191, XM_005632250, XM_005633561, XM_005634451,
XM_005634491, XM_005636204, XM_005637060, XM_005637108, XM_005638093, XM_005638094, XM_005640463, XM_005640494, XM_005640678, XM_005640681, XM_005640825, XM_005641161, XM_005641187, XM_005641188, XM_005641189, XM_005641515, XM_005641516, XM_005641946, XM_014106278, XM_014106766, XM_014106773, XM_014106774, XM_014106775, XM_014106784, XM_014106825,
XM_014107552, XM_014108288, XM_014108631, XM_014108634, XM_014108961, XM_014109575, XM_014109576, XM_014109901, XM_014109902, XM_014109904, XM_014109909, XM_014110128, XM_014110677, XM_014111050, XM_014111051, XM_014111052, XM_014111053, XM_014111634, XM_014111635, XM_014111644, XM_014111645, XM_014112132, XM_014112134, XM_014112144, XM_014112147,
XM_014112149, XM_014112153, XM_014112155, XM_014112295, XM_014113092, XM_014113096, XM_014113099, XM_014113107, XM_014113109, XM_014113112, XM_014114845, XM_014114847, XM_014115956, XM_014116765, XM_014116837, XM_014117797, XM_014117813, XM_014117898, XM_014118582, XM_014118583, XM_014118584, XM_014118585, XM_014118586, XM_014118587, XM_014118588,
XM_014118837, XM_014118899, XM_014118915, XM_014119062, XM_014119526, XM_014119527, XM_014119528, XM_014119572, XM_014119573, XM_014119576, XM_014119579, XM_014120003, XM_014120004, XM_014120005, XM_014120006, XM_014120219, XM_014120778, XM_014121516, XM_014121598, XM_014121984, XM_014121985, XM_014122316, XM_014122317, XM_014122318, XM_014122319,
XM_014122321, XM_014122322, XM_531833, XM_535270, XM_536371, XM_539700, XM_540737, XM_543766, XM_544664, XM_546000, XM_547271, XM_547295, XM_843200, XM_843679, XM_844487, XM_844786, XM_845743
